normal protein phosphorylation during cellular response to bleomycin
Schizosaccharomyces pombe, PomBase single-locus phenotype annotations

A cellular process phenotype observed in the vegetative growth phase of the life cycle in which the phosphorylation of one or more specific proteins is normal (i.e. indistinguishable from wild type) during a cellular response to bleomycin.

Identifier: FYPO:0005614
Synonyms: normal protein phosphorylation during cellular response to bleomycin during vegetative growth
Parent terms: is a normal protein phosphorylation during vegetative growth

Genes whose perturbation gives this phenotype (16):
- chk1 (protein kinase Chk1): chk1delta (deletion, western blot used in manual assertion) PMID:18378696; chk1delta (deletion, Western blot assay) PMID:9524127
- rad9 (checkpoint clamp complex protein Rad9): rad9delta (deletion, western blot used in manual assertion) PMID:18378696
- mrc1 (claspin): mrc1delta (deletion, western blot used in manual assertion) PMID:18378696; mrc1delta (deletion, Western blot assay) PMID:11715017
- rad26 (ATR checkpoint kinase regulatory subunit Rad26): rad26delta (deletion, western blot used in manual assertion) PMID:18378696
- pku70 (Ku domain protein Pku70): pku70delta (deletion, western blot used in manual assertion) PMID:18378696
- set2 (histone lysine H3-K36 methyltransferase Set2): set2delta (deletion, Western blot assay) PMID:28903048
- cdc2 (cyclin-dependent protein kinase Cdk1/Cdc2): cdc2-ts (unknown, Not assayed or wild type, Western blot assay) PMID:9524127
- rad3 (ATR checkpoint kinase Rad3): rad3delta (deletion, western blot used in manual assertion) PMID:18378696
- ctp1 (CtIP family endonuclease): ctp1-SP1/SP2 (amino_acid_mutation, Not assayed or wild type, western blot used in manual assertion) PMID:18378696; ctp1-SQ/TQ (amino_acid_mutation, Not assayed or wild type, western blot used in manual assertion) PMID:18378696; ctp1-SQ/TQ/SP1/SP2 (amino_acid_mutation, Not assayed or wild type, western blot used in manual assertion) PMID:18378696
- crb2 (DNA repair protein): crb2delta (deletion, western blot used in manual assertion) PMID:18378696
- rad57 (DNA recombination mediator, RecA family ATPase Rad57/Rhp57): rad57delta (deletion, western blot used in manual assertion) PMID:18378696
- rad51 (RecA family recombinase RAD51): rad51delta (deletion, western blot used in manual assertion) PMID:18378696
- cds1 (replication checkpoint kinase cds1): cds1delta (deletion, western blot used in manual assertion) PMID:18378696; cds1delta (deletion, Western blot assay) PMID:9524127
- rad1 (checkpoint clamp complex protein Rad1): rad1delta (deletion, western blot used in manual assertion) PMID:18378696
- rad17 (RFC-like checkpoint protein Rad17): rad17delta (deletion, western blot used in manual assertion) PMID:18378696
- wee1 (protein kinase Wee1): wee1delta (deletion, Western blot assay) PMID:9524127
